Organism: Mus musculus
Source: DIANA-TarBase v9

Targets supported by HITS-CLIP (1388):
Ipp, Wac, Dcbld2, C8a, Tgfbr2, Hhex, Frmd4b, Tnrc6a, Hc, Card19, Shmt1, Onecut2, Sdha, Mxd1, Patl1, Inhca, Msmo1, Zdhhc16, Lman2, Msl1, Bsg, Arhgef19, Heatr3, Serp1, Alad,
Scap, C1qb, Nxpe2, Bltp2, Nrn1, Cars1, Btbd1, Pcbd1, Srpra, Elp1, Chd9, Hsd17b2, Slc66a2, Togaram1, Lpin2, Tsn, Ano10, Erbb3, Aebp2, Gjb2, Ece1, Cdk19, Ces3a, 9530068E07Rik, Sf3b1,
Svil, Acat3, Sparc, Abhd16a, Acadm, Slc25a32, Mtdh, Adipor2, Hoga1, Slco1b2, Psme4, Aadat, Gpcpd1, Tut4, Prlr, Srebf1, Adam17, Tmem164, Nceh1, Pomt2, Gldc, Actr8, Stard10, Rictor, Polr2a,
Wdr26, Psmd11, Tm7sf3, Copg2, Ptprf, Gtf2b, Anapc5, F2, Urb1, Cyb5r3, Erlin1, Echs1, Rack1, Steap4, Anxa7, Zbed6, Mccc2, Alb, Aqp4, Oaf, Pglyrp2, Rock1, Dnajc15, Rprd1b, Shoc2,
Nat8f1, Elk4, Kif1b, Ubfd1, Cd164, Tbrg4, Cpeb2, Gstt2, Epc2, Tgs1, Dffa, Trim37, Dop1a, Sec31a, Prpf8, Pla2g6, Ambra1, Cyp2d9, Rnf103, Ccdc71l, Cdh2, Gimap9, Serinc5, Tcp11l2, Hectd1,
Fasn, Immt, Pah, Rtkn, Cdhr5, Pus10, Abcb7, Akr1c19, Lin54, Ifrd1, Clpx, Kmt2a, Hs3st3b1, Ajuba, Ecpas, Ube2m, Gpihbp1, Etnk2, Esyt1, Itih4, Ptpa, Tmem176a, Rit1, Tbc1d7, Usp9x,
Orc3, Wdr36, Mthfd2, Agl, Tnfrsf1a, Ctdp1, Gclc, Rapgef1, Cyp51, Abracl, Acad11, Sap130, Kpnb1, Oard1, Rbm5, Cramp1, Gprin3, Gpr137, Naa25, Supv3l1, Helz2, Tbcel, Hrg, Ctsc, Akap1,
Psmd8, Psmc6, Irak2, Pcsk9, Asb3, Atrn, Cep350, Med21, Aass, Zfp46, Seh1l, Adamts1, Jmy, Slc3a2, Baz1b, Ap5b1, Nckap1, Fundc1, Rab14, Il6ra, Rnf144b, Ccnl2, Plk2, Vcf1, Oat,
Wdr37, Tox4, Ttpa, Tlcd2, Crebl2, Nol6, Cd302, Epg5, Nfat5, Eef2, Apc, Ddx17, Grhl1, 2810459M11Rik, Brix1, Klf3, Samtor, Yap1, Cfi, Por, Rnf24, Gulo, Gstz1, Il1rap, Smpd1,
Trim33, Tmbim6, Ing3, Enpp4, Icam4, Aldoa, Syngr2, Gne, Atp5f1a, Cemip2, Nucks1, Hs6st1, Susd6, Gdi2, Cept1, Ppat, Zyg11a, Serpine1, Ythdf3, Mmd, Snd1, Usp24, Nek7, Hadha, Ubr4,
Wdfy2, Plaa, Tonsl, Gak, Syvn1, Acot1, Bcor, Gng12, Ipmk, Chchd1, Ufd1, Got2, Atp6v0b, Xbp1, Sec63, Zfand5, Bag6, Cnbp, Gm20441, Ddx42, Yipf5, Pttg1ip, Spns1, Rap2a, Rbbp6,
Trp53inp2, Smchd1, Slc23a1, Ankrd27, Slc25a29, Polr1b, Krr1, Tnks2, Lims1, Naa38, Gxylt1, Mtor, C3, Stam, Pheta1, Enpp3, Zfand3, Ube4a, Slco2b1, Zbtb34, Trim36, Palb2, Gphn, Pgm2, Tmcc1,
Tent5c, Plekha6, Hpgd, Hacd2, Usp33, Nars1, Nfs1, Wdr59, Rdx, Hgs, Top2b, Hccs, Sema6d, Efr3a, Prdx5, Strap, Hbs1l, Usp5, Slc30a7, Atraid, Fastkd1, Slc27a2, Cdkn1b, Nrdc, Snx2,
Ccnl1, Jmjd1c, Reep3, Psma6, Dip2c, Osbp, Decr1, Rad54l2, Spart, Cyp7a1, mt-Nd2, Nap1l4, Agrn, Bmp2k, Zw10, Irf2bp2, Myh9, Acly, Snx18, Gnpnat1, Ubn1, Copa, Ccne1, Rapgef4, Nfia,
Mfsd1, Rcn2, Usp21, Gapvd1, St13, Psen2, Sephs2, Uqcrfs1, Mbd6, Cox6c, Mat2b, Il2rb, Lonp2, Hibadh, Nrp1, Chmp2a, Met, Tinagl1, Scarb1, Vps13b, Slc16a6, Mcm7, Sec24a, Yipf6, Cops3,
Bcl2l1, Zfp638, Gsk3b, Csnk1e, Prmt5, Ndufaf4, Ago1, BC005537, Trib1, Ergic3, Zcchc10, Clock, Stat2, Itch, Slc25a20, Epb41l5, Nck1, Als2cl, Klhl9, Cyp2c29, Gorasp2, Evi5, Echdc1, Magi3, Cenpx,
Suz12, Orc5, Abhd18, Epas1, Antxr2, Bltp1, Fbxl19, Dpyd, Gls, Usp10, Cpeb3, Notch1, Mtmr3, Mau2, Zfp706, Cnot6l, Gpam, Edem1, Taco1, Appbp2, Rell1, Fndc3a, Utp15, Map3k3, Mblac2,
Dpy19l3, Map2k3, Srsf4, Rnf10, Nr5a2, Thada, Eif2b3, Acaa2, Lrpprc, Taok1, Kdm1a, Ces1e, Adnp, Mat2a, Ptch1, Megf9, Copb1, Taok2, Tab3, Arih1, Ehd3, Nr2c1, Mkrn2, Capns1, Rps27l,
Nr2c2ap, Gnai3, Hmgxb3, Ipo7, Atg2b, Slc30a1, Cd81, Lrp1, Xiap, Atp6v1b2, Ppp2cb, Uba1, Slc38a12, Slc25a51, Rc3h2, Sod2, Tax1bp1, Hpd, Fbxo3, Dsg2, Btaf1, Actr1b, Paxip1, Pitpnm2, Afdn,
Psmd2, Lpl, Aldh1l1, Acsm1, Csf1r, Tmem9b, Irs1, Ppargc1a, Gas2, Trip12, Smap1, Kmo, Prdx1, Rbbp4, Dcp1a, Trim23, Rap1b, Suclg2, Dusp10, P2ry1, Pten, Ccne2, Slc20a1, Trip11, Bzw1,
Pros1, Ecd, Aldh8a1, Ndrg2, Vmp1, Lpin1, Repin1, Med13, Opa1, Mob1a, Wdr81, Stat1, Sgpl1, Itm2b, Csnk1d, Atat1, Txndc16, Fzd6, Agpat2, Pik3ca, Pon1, Mycbp2, Clic1, Slc38a2, Serpina1b,
Trip6, Camsap2, Ube2g1, B4galt1, Tars1, Dync1li1, Mtfr1, Add3, Tmed5, Cad, Rab5b, Nudt12, Arrdc3, Itga5, Rb1cc1, Dync1h1, Apoa5, Aplp2, Krt18, Naa30, Fbxw2, Ccdc47, Nbeal1, Toe1, Fam168b,
Mug1, Becn1, Rnf111, Tent4b, Plcb1, Nkd1, Lgr4, Mr1, Dctn2, Higd2a, Ssr3, Pafah1b1, Tor1aip1, Zc3h15, Mgst1, Trappc10, Pemt, Tmem106b, Tor1b, Abca1, Rabggta, Clmn, Hcfc1, Tmem205, Aadac,
Dmxl1, Cxcl12, Utrn, Rnf138, Pcx, Kdm5b, Gna13, Ppp2r2a, Grn, Hspbp1, Amer1, Slc1a2, Atp6v1d, Arf4, Ralgapa1, Adam10, Cldn2, Gnpat, Stra6l, Nup155, Acox1, Atp13a3, Yrdc, Ifngr2, Dars1,
Gm20716, Dido1, Mmp15, Cfhr1, Dusp6, Vwa5a, Get3, Mttp, Lifr, Hycc2, Tspyl1, Lipt2, Kank2, Glcci1, Slc25a13, Srf, Lsr, Nsd3, Tkfc, Rbm47, Srsf1, Pi4k2a, Ubap2l, Abat, Eif2s3y,
Eno1, Lias, Ldb1, Herc4, Tdo2, Sdhb, Nars2, Stard4, Acaca, Flna, Lrp10, Klf11, Man1a, Pcif1, Pgpep1, Exoc5, Lrrfip1, Usp4, Coasy, Dld, Zfand6, Cse1l, Canx, Bach2, Prdx6,
Foxa1, Rara, Cltc, Wnk1, Depdc7, Prps1l3, Ugt2b34, Hdlbp, Mup5, Slf2, Acadsb, Asah1, Rpap1, Zbtb10, Zbtb7a, Col18a1, Eif2ak1, Ghr, Tmem170b, Slc25a22, Atp6v0d1, Dnajc30, Rab10, Phip, Phka2,
Zkscan1, Als2, Dock8, Dnmt3a, Serpina10, Atl3, Gstm4, Crtc3, Ascc3, Phaf1, Stab2, Cmtm8, Mcam, Rnf152, Zcchc2, Hif1an, Copg1, Usp48, Mgam, Fam234b, Vcpip1, Sos1, Plekha5, Dmgdh, Ppp6r1,
Hacl1, Usp2, Spop, F3, Polr3e, Sgk3, Entpd5, Shmt2, Xpo6, C1galt1c1, Scd1, Tex30, Gjb1, Scaf8, Vps35, Ctbp1, Dicer1, Brwd1, Or8h10, Fah, Cnnm3, Ube2d3, Arl6ip1, Paics, Sgpp1,
Tnrc6b, Arl5a, Fgb, Cdca4, Derl2, Nfib, Dennd4a, Cyp27a1, Ctsa, Crp, Nlrc5, Hmgcs2, Tbc1d5, Gimap7, Pex13, Ptp4a1, Prxl2c, Rhoa, Recql5, Ammecr1l, Fam91a1, Nhsl3, Cldn12, Pum1, Ltn1,
Fam107b, Slco1a1, Hdac7, Sco1, Smarcad1, Cox6b1, Sec24c, Map3k1, Exoc3, Apob, Rpl4, Sh3glb1, Tnfsf12, Picalm, Eif4ebp2, Hmbox1, Dbt, Herc2, Zbtb18, Phf23, Serpinf1, Tmem214, Prox1, Vps13a, Mylk,
Kmt2c, Cand1, Rnf38, Slc2a6, Ptprd, Gltpd2, Hnrnpa2b1, Anapc7, Dcxr, Sptbn1, Ndufs8, Cyp3a11, Ptp4a2, Glyat, Zfp445, Scyl2, Mogs, Gna12, Fgg, Rheb, Gpr39, Sox6, Alas2, Gsn, Dpp9,
N4bp2, Babam2, Fam25a, Agtr1a, Ddx20, Fbxl17, Myrf, Hipk1, Exoc7, Uba2, Gnai2, Zcchc14, Nedd4, Prg4, Tab2, Pi4ka, Klf5, Aldh7a1, Bri3bp, Eml4, Daam1, Agps, Ran, Hnrnpu, Cox10,
Khnyn, Ubn2, Rasal2, Myo7a, Lemd3, mt-Nd4, Tgif1, Igfals, Sec61a1, Golph3, Clu, Fam204a, Cct2, Idh3g, Ankhd1, Aff4, Elovl3, Rlim, Tmem234, Rps5, Fam78a, Gatc, Stim2, Igfbp2, Ckap4,
Asap1, Ykt6, Pdcd4, Mst1, Actn4, Cdyl, Cyp3a25, Ddx6, Stau1, Tmem97, Abcc3, Fcho2, Skp1, Ptbp2, Coa7, Parp12, Tbc1d10b, Snx5, Slc35b4, Ap2a1, Mtfr1l, Herc1, Usp34, Bloc1s6, Elovl5,
Ston2, Ipo9, Cps1, Acbd5, Nub1, Hook3, Mob1b, Cxcl1, Scarb2, Fhl2, Selenop, Txndc5, Trip4, Dnm2, Dnajc10, Otud6b, Rfx7, Mia3, Ywhae, Klhdc10, Mup17, Usb1, Btd, Rab30, Abhd17b,
Retreg2, Sacm1l, Pdcd11, Prodh2, Rad23a, Ibtk, Fetub, Prkar1a, Ncoa2, Tgfbi, Plg, Txn2, Cpn1, Snapin, Usp14, H6pd, Lratd1, Fkbp5, Klf12, Adam9, Map4, Zbtb20, Furin, Abi1, Pipox,
Midn, Sypl1, Cul3, Rbm25, AI182371, R3hdm1, Pdhb, Gm20547, Ubr1, Lpar6, Atxn1l, Mid1ip1, Abhd2, Galk2, Zbtb38, Ube2k, Ppp6r3, Rnf11, Bcl2l11, Txndc15, Zfp516, Foxo1, Pus3, Psmd5, Gpaa1,
Ranbp2, Scara5, Slc25a46, Hs1bp3, Matr3, Fh1, C8b, Snx27, Rab11fip1, Plxnc1, Wdr45b, Ccdc117, Papss2, Ppp1r3b, Psap, Gcn1, Nfe2l2, Mgat5, Mroh1, Ndrg3, Arf3, Ppip5k2, Huwe1, Aars1, Ptprk,
Cbl, Helb, Sik3, Rbm28, Skil, Glyr1, Zfyve26, Cep85l, Hspa9, Cluh, Tbl1xr1, Mrpl15, Sec23a, Rbfox2, Gabarapl1, Nln, Ergic2, Irf2bpl, Cyp8b1, Grik2, Oxr1, Mapk8, Cpt2, Prr12, Ivns1abp,
Son, Asb8, Cdadc1, Tmem135, Osbpl8, 3110040N11Rik, Cdc50a, Ipo5, Glul, Prmt3, Socs6, Pak2, Abcb4, Pls3, Pafah1b2, Rtl5, Dennd4c, Lrba, Epc1, Rnf169, Aldh5a1, Mat1a, Ly6g2, Vdac2, Kbtbd2,
Ncoa6, Mpc2, Sirt7, Ano6, Prodh, Slc33a1, Abca3, Fads2, Rnf44, Ssh2, Ankrd11, Me2, Pccb, Tmem220, Iah1, Myo1b, Zer1, Washc5, Kars1, Tbc1d30, Gpd1l, Amotl2, Eif4g1, Egfr, Abcb11,
Tshz1, Kdm3a, Arhgap35, Znrf3, Tcf12, Map3k5, Uqcrc1, Rcbtb1, Strn, Naa40, Cd36, Nid1, Cacul1, Hadh, Xkr9, Mapre1, Lamp1, Rab8b, Kpna3, Gtf2i, Phc3, Eif2d, Sdcbp, Mto1, Ces1g,
Actb, Zfp652, Purb, Hsd17b4, Elf2, Lzts3, Clcn3, Vps72, Uhmk1, Slc10a3, Cyp1a2, Lrrc8a, Cyp2e1, Rnf115, Wbp1l, Ash1l, Mindy2, Pptc7, Plekha1, Insig1, Ccnk, Krt8, Zfp358, Spr, Ang,
Gpc4, Cp, Slc30a9, Wdr83os, Sdhaf3, Tut7, Nedd4l, Setd2, Zbtb7b, Ints9, Nxt2, Ugt2b5, Btbd7, Slc10a6, Abitram, Tcaim, Chd7, Zhx3, Tnrc6c, Ces3b, Slc72a1, Aldh6a1, Wdr7, Sntg2, H4c2,
Irgm2, Otud4, Fbxo28, Usp38, Otud7b, Txnip, Os9, Rnf214, Ehhadh, Sptbn2, Bst2, Asxl2, Riok3, Klhl24, Chd8, Pzp2, Bet1, Shcbp1, Usp3, Sec16a, Sugp1, Plec, Exoc4, Btbd2, Ccr7,
Ahr, Lpp, Igfbp4, Ipo8, Smc5, Lnpep, Gns, Arg1, Dnaaf9, Ap3d1, Tmem161b, Slc22a23, Bcl9, Nup205, Khsrp, Rgn, Dag1, Rbx1, Bckdha, Faf1, Plin2, Sash1, Aamp, S1pr1, Deptor,
Rxra, Nfatc3, Emc6, Baz2b, Atp6v0a2, Strn3, Ak3, Cyp2c50, Nlrp12, Ctnna1, Rab9, Slc35g1, Dram2, Zranb1, Ppm1f, Klf6, Cldn1, Arap3, Celf1, Akr7a5, Tgfbr1, Mlxipl, Topors, Adk, Smarcc1,
Pds5a, Sec24d, Acsl5, Rida, Tle4, Atp11c, Top1, Tnks, Ddx3y, Glud1, Ubr3, Hagh, Rad21, Acox2, Ctnnb1, Insig2, Gba1, Mybl1, Iqgap2, Sgms2, Fhip2a, Pnrc1, Pxn, Tubb5, Lrrc59,
Rnf181, Faf2, Rtn3, Sh3pxd2a, Tpr, Rbl2, Rexo4, Pou2f1, Trio, Rspry1, Tmem123, Atp6v1h, Cyp2c37, Ddx19b, Eif2b1, Ncoa3, Atxn2l, Trim28, Mbd1, Ankrd28, Ubox5, Mkln1, Tiparp, Rlf, Adck5,
Ywhab, Ncoa5, Hspd1, Gigyf1, Akna, Map3k11, Rc3h1, Hbp1, Fads1, Rae1, Aldh3a2, Irs2, Atp5pf, Gnb4, Cic, Hgf, Rragc, Saraf, Tmed9, Dnm1l, Gzmb, Arfgef1, Sri, Thrb, Srrm4,
Sema4a, Sft2d2, F5, Wbp1, Atxn3, Cables2, Mup21, Sdc2, Tbcd, Dennd5a, Tmem59, Glod4, Tnpo1, Cmip, Ogdh, Marchf6, Bcat2, Frs2, Psma4, Net1, Mical2, Senp5, Cpt1a, Urb2, Arid1a,
Arid5b, Nkap, Lrat, Pkp4, Cflar, Pnpla8, Zfr, Klhl11, Cyld, Eif3e, Aldh1a7, Gdap2, Bpnt2, Ociad1, Casp3, Sucla2, Samhd1, Otulin, Dyrk1a, Ugdh, Igf1, Ints12, Ptges3, Akr1a1, Atad2b,
Dcun1d5, Cnih1, Ubap1, Rcor1, Afm, Nipa2, Brd2, Uggt1, Kdelr1, Esrp2, Aco2, Arid2, Chaf1a, Dhx36, Agxt, Kidins220, Ide, Nudt3, Sec22a, Ttbk1, Slc7a2, Rabac1, Slc39a9, Mal2, Rhob,
Fnta, Pcbp2, Tardbp, Map3k7, Slc37a3, Dact1, Wasl, Grpel1, Hacd3, Prdx4, Ces1d, Snrnp200, Qser1, Ldah, Ubc, Katnbl1, Efna1, Acsl1, Tmem208, Trp53inp1, Msra, Tspan31, Jak1, Dhx15, Atosa,
Upp2, Cdk18, Jam2, Cfhr2, Usp7, Lonrf1, Bcar1, Tmem63a, Tlcd4, Sox12, Hsf2, Parp14, Nampt

Targets supported by HITS-CLIP, qCLASH (3):
Kdm2a, Cdc25a, Birc6

Targets supported by qCLASH (10):
- Arl8a (ADP-ribosylation factor-like 8A)
- Atp6v0e (ATPase, H+ transporting, lysosomal V0 subunit E)
- Ccnc (cyclin C)
- Eif4g2 (eukaryotic translation initiation factor 4, gamma 2)
- Or5w19 (olfactory receptor family 5 subfamily W member 19)
- Pfas (phosphoribosylformylglycinamidine synthase (FGAR amidotransferase))
- Rnf225 (ring finger protein 225)
- Rps17 (ribosomal protein S17)
- Rrm1 (ribonucleotide reductase M1)
- Tmem38b (transmembrane protein 38B)

microRNA: mmu-miR-194-5p
